Gene set: HOXA7
Species: Homo sapiens
Database: Harmonizome dataset Pathway Commons Protein-Protein Interactions
Description: homeobox A7. In vertebrates, the genes encoding the class of transcription factors called homeobox genes are found in clusters named A, B, C, and D on four separate chromosomes. Expression of these proteins is spatially and temporally regulated during embryonic development. This gene is part of the A cluster on chromosome 7 and encodes a DNA-binding transcription factor which may regulate gene expression, morphogenesis, and differentiation. For example, the encoded protein represses the transcription of differentiation-specific genes during keratinocyte proliferation, but this repression is then overcome by differentiation signals. This gene is highly similar to the antennapedia (Antp) gene of Drosophila. [provided by RefSeq, Jul 2008] (NCBI Entrez Gene Database, 3204)
Link: http://www.ncbi.nlm.nih.gov/gene/3204
Set type: interacting protein
Association: protein-protein associations from low-throughput or high-throughput protein-protein interaction data
Measurement: association by data aggregation

Genes (6):
GMNN, JUNB, MEIS1, NPM1, PEX5, UBC
